Organism: Homo sapiens
Source: CellMarker 2.0
Tissue: Urothelium
Condition: normal

Marker genes (3):
- CDH3 (cadherin 3): experiment (PMID 31232464)
- EGFR (epidermal growth factor receptor): experiment (PMID 31232464)
- KRT5 (keratin 5): experiment (PMID 31232464)

Cell type: Epithelial cell, Urothelium
Cell Ontology: CL:0000066
Papers: Molecular pathology of the luminal class of urothelial tumors. The Journal of pathology 2019 (PMID 31232464)
